# 1D-myo-inositol hexakisphosphate biosynthesis II (mammalian)

Organism: Homo sapiens
Source: HumanCyc, ConsensusPathDB

Genes (15):
- INPP5A (inositol polyphosphate-5-phosphatase A)
- INPP5B (inositol polyphosphate-5-phosphatase B)
- INPP5D (inositol polyphosphate-5-phosphatase D)
- INPP5J (inositol polyphosphate-5-phosphatase J)
- INPP5K (inositol polyphosphate-5-phosphatase K)
- INPPL1 (inositol polyphosphate phosphatase like 1)
- IPMK (inositol polyphosphate multikinase)
- IPPK (inositol-pentakisphosphate 2-kinase)
- ITPK1 (inositol-tetrakisphosphate 1-kinase)
- ITPKA (inositol-trisphosphate 3-kinase A)
- ITPKB (inositol-trisphosphate 3-kinase B)
- ITPKC (inositol-trisphosphate 3-kinase C)
- OCRL (OCRL inositol polyphosphate-5-phosphatase)
- SYNJ1 (synaptojanin 1)
- SYNJ2 (synaptojanin 2)
